PNMA5
Homo sapiens, miEAA, miRTarBase mature

microRNAs (14):
hsa-miR-1248, hsa-miR-3943, hsa-miR-1225-3p, hsa-miR-5685, hsa-miR-4778-3p, hsa-miR-6858-3p, hsa-miR-1972, hsa-miR-1228-3p, hsa-miR-361-3p, hsa-miR-4691-3p, hsa-miR-4690-3p, hsa-miR-3157-5p, hsa-miR-3677-5p, hsa-miR-449b-3p
